Organism: Homo sapiens
Source: Gene Ontology annotations
Aspect: biological process
Evidence codes: NAS non-traceable author statement

Genes annotated directly (1):
- OPN3 (opsin 3): involved in, NAS PMID:10234000

Further genes annotated to more specific terms (54):
ABCA4, ATP8A2, CABP1, CABP2, CABP4, CABP5, CACNA1F, CACNA2D4, CCDC66, CDS1, CEP250, CNGB1, ELOVL4, EYS, GNA11, GNAQ, GNAT1, GNAT2, GNAT3, GNGT2, GPR52, GPR88, GRK1, GRM6, GUCY2F,
NR2E3, OPN1LW, OPN1MW, OPN1MW2, OPN1MW3, OPN1SW, OPN4, OPN5, PDC, PDE6A, PDE6B, PDE6C, PDE6H, PLEKHB1, PRCD, REEP6, RGR, RGS9, RGS9BP, RHO, RP1, RPE65, RRH, SAG, SLC24A2,
SLC24A4, TRPC3, TULP1, UNC119

GO term: detection of light stimulus
The series of events in which a light stimulus (in the form of photons) is received and converted into a molecular signal.
Identifier: GO:0009583
Synonyms: detection of light
Parent terms: is a response to light stimulus; is a detection of external stimulus; is a detection of abiotic stimulus
Child terms with annotated genes: phototransduction (40); detection of visible light (29); detection of UV (1); light absorption (6); detection of light stimulus involved in sensory perception (17)
